Organism: Mus musculus
Source: Mouse Genome Informatics, Mammalian Phenotype annotations of single-gene genotypes

Genes whose perturbation gives this phenotype (2):
- Mmp9 (matrix metallopeptidase 9): Mmp9<tm1Arnd>/Mmp9<tm1Arnd> PMID:16684893
- Prss57 (serine protease 57): Prss57<tm1.1Gne>/Prss57<tm1.1Gne> PMID:33214666

Further genes annotated to more specific terms (1):
- Rab44 (RAB44, member RAS oncogene family)

Phenotype: decreased histamine level
reduction in the amount of histamine, an amine derived from the decarboxylation of histidine that is involved in local immune responses, in regulating physiological function in the gut, and that acts as a neurotransmitter for the brain, spinal cord, and uterus; histamine is involved in the inflammatory response and has a central role as a mediator of itching
Identifier: MP:0030756
Synonyms: reduced histamine level
Parent terms: is a abnormal histamine level
Child terms with annotated genes: decreased circulating histamine level (1)
